# phosphatidylinositol 3-kinase complex, class III, type II

Organism: Aspergillus nidulans FGSC A4
Source: Gene Ontology annotations
Aspect: cellular component
Evidence codes: IBA biological aspect of ancestor; IEA electronic annotation

A class III phosphatidylinositol 3-kinase complex that is involved in vacuolar protein sorting (VPS) via endosomes. In budding yeast, this complex consists of Vps30p, Vps34p, Vps38 and Vps15p.

Genes annotated directly (1):
- ANIA_04709 (phosphatidylinositol 3-kinase VPS34): part of, IBA; IEA

Genes annotated directly: part of, IBA (4):
- ANIA_00576 (ubiquitin-binding serine/threonine protein kinase VPS15)
- ANIA_06890 (putative UV radiation resistance protein (UVRAG))
- ANIA_10190 (Atg14 domain-containing protein)
- ANIA_10213 (beclin 1)

Identifier: GO:0034272
Parent terms: is a phosphatidylinositol 3-kinase complex, class III
